Organism: Homo sapiens
Source: Probes & Drugs

Targets (4):
- VHL (von Hippel-Lindau tumor suppressor): cellular pActivity 6.48
- SMARCA4 (SWI/SNF related BAF chromatin remodeling complex subunit ATPase 4): degrader; cellular pActivity 6.21
- PBRM1 (polybromo 1): degrader; cellular pActivity 6.9
- SMARCA2 (SWI/SNF related BAF chromatin remodeling complex subunit ATPase 2): degrader; cellular pActivity 6.15

Compound: ACBI1
